Pathway: Glycerol Kinase Deficiency
Species: Mus musculus
Database: SMPDB, Enrichment Map gene sets
Identifier: SMP0000187
Note: members projected from human orthologs

Genes (11):
Agpat1, Akr1b1, Aldh3a1, Glyctk, Gpam, Gpd1, Gpd2, Lipc, Lpl, Plpp1, Plpp2
